Set: Roundabout binding
Species: Homo sapiens
Database: Harmonizome dataset GO Molecular Function Annotations 2023
Description: Interacting selectively and non-covalently with the Roundabout (ROBO) receptor, a transmembrane receptor. (Gene Ontology, GO_0048495)
Link: http://amigo.geneontology.org/amigo/term/GO:0048495
Set type: molecular function
Association: gene-molecular function associations from curated gene annotations
Measurement: association by literature curation

Genes (7):
- LRTM2 (leucine rich repeat transmembrane protein 2)
- LRTM1 (leucine rich repeat transmembrane protein 1)
- SLIT2 (slit guidance ligand 2)
- MYO9B (myosin IXB)
- SLIT1 (slit guidance ligand 1)
- LGR6 (leucine rich repeat containing G protein-coupled receptor 6)
- TGFB1I1 (transforming growth factor beta 1 induced transcript 1)
